# Granulosa cell tumor of the ovary

Organism: Homo sapiens
Source: Enrichr library Rare Diseases AutoRIF Gene Lists
Set type: genes associated with a disease
Resource: https://amp.pharm.mssm.edu/geneshot/

Genes (94):
MTOR, SMAD3, GAN, CIC, PTEN, FGFR2, PML, CALB2, TP53, INHA, BAD, CYP19A1, SOX10, AGA, AIDA, WFDC2, YY1AP1, RPS6, RPS6KB1, FOXL2, SGTA, STK11, RSPO1, APOD, EIF4B,
PPARG, PDF, SRC, WT1, DICER1, LUM, CDH13, TTR, EGF, DKK3, ERAS, LAT, NR0B1, CEACAM5, MOK, INHBB, NODAL, FOXO3, SRY, DUX4, CYP17A1, LIMA1, BMP2, SMARCA4, KIT,
EMX2, CASP3, YAP1, PTH, AGT, MAP2K1, CD99, ANG, ERBB2, AMH, PRL, MDM2, TERT, CTNNB1, HP, CCND2, WNT4, SOX9, IGF1R, SFN, GREM1, FSHR, CASP7, DROSHA, BCR,
EGFR, EZH2, FOS, RHO, GSK3B, AKT1, CAST, HDC, INTS13, GDF9, AMHR2, KRT7, MKI67, CD34, RAN, GATA4, AFP, RUNX1, REN
